Organism: Mus musculus
Source: miEAA, miRTarBase mature

microRNAs (3):
mmu-miR-466f-3p, mmu-miR-467f, mmu-miR-669f-3p

microRNA set: Fam169a
